# translesion synthesis

Organism: Homo sapiens
Source: Harmonizome dataset GO Biological Process Annotations 2015
Set type: biological process

The replication of damaged DNA by synthesis across a lesion in the template strand; a specialized DNA polymerase or replication complex inserts a defined nucleotide across from the lesion which allows DNA synthesis to continue beyond the lesion. This process can be mutagenic depending on the damaged nucleotide and the inserted nucleotide. (Gene Ontology, GO_0019985)

Genes (12):
- SPRTN (SprT-like N-terminal domain)
- REV3L (REV3 like, DNA directed polymerase zeta catalytic subunit)
- PCLAF (PCNA clamp associated factor)
- FAAP20 (FA core complex associated protein 20)
- DTL (denticleless E3 ubiquitin protein ligase adapter)
- NEXMIF (neurite extension and migration factor)
- POLE2 (DNA polymerase epsilon 2, accessory subunit)
- POLN (DNA polymerase nu)
- VCP (valosin containing protein)
- REV1 (REV1 DNA directed polymerase)
- PRIMPOL (primase and DNA directed polymerase)
- PCNA (proliferating cell nuclear antigen)

Link: http://amigo.geneontology.org/amigo/term/GO:0019985
